Organism: Homo sapiens
Source: ChEA3 tissue library, breast
Content: genes co-expressed with the factor in samples of this tissue

Co-expressed genes (300):
RYR3, RFTN2, IZUMO2, FAM221A, SCIMP, AC019109.1, ARHGAP42P5, TLL2, LILRA5, ZNF843, PRR23C, TNFRSF9, LRRC37A5P, ZNF583, SLC60A2, RP11-307A17.2, SLC26A8, ZNF383, AIRE, ANXA13, CFAP68, AS3MT, HMGB1P39, PRDM7, AC025335.1,
NMNAT1, TRMT9B, ACBD7, ZNF713, OR7D2, AP4S1, CRIPTO, ASPA, VNN3P, RP11-266L9.1, EFHC1, SLC27A5, RP11-111M22.2, CFAP97D1, DRAXIN, SLC44A3-AS1, CA5A, RNF125, RASGRP4, MRLN, TCF23, ZNF726, RP11-124D2.7, LRRC57, RP11-321E2.2,
FAM90A24, SLC24A4, C2orf81, ZNF566, ABCB5, USP17L9P, USP17L11, ZNF891, ZNF716, DHODH, APOBEC3D, ZNF556, MTND2P12, NICN1, SAG, PSPN, ZNF321P, ZNF620, IZUMO1, ATP1A4, RP1-34L19.1, ZNF483, HINFP, RP11-169L17.3, EBPL,
FRMPD3, IDO2, NANOG, ZNF567, SCAI, LRRTM4, COQ6, MORN3, MSS51, ZBTB8A, C2orf92, FRMPD2, SLC35E3, TCEANC2, AP006285.1, AP006285.2, ARHGAP42P4, HYKK, C2CD3, ZNF835, TSSC2, ARPIN, MCF2L2, MYL10, RP11-597D13.7,
USP17L15, ASB18, ZNF791, RPS6P20, LRTOMT, SYT15, CH17-60O17.11, IGHVII-44-2D, BRDT, BST1, TMEM236, POLR3K, ZNF554, DENND2A, FBXL18, CRYBB2P1, CRPPA, NPFFR1, UBE2L5, RP11-455G16.1, RPS6KA5, BNIP3P28, RP1-296G17.3, DCDC1, AICDA,
GEMIN6, METTL2B, MST1L, UQCRHL, CPNE6, SEC14L6, ZNF543, TSLIG3C, CFL1P1, ZNF674, HAMP, AC016712.1, DACT3, HSPE1P10, SLC35F4, UGT3A1, FTLP6, CA14, SPACA6, ZNF347, RP11-432M8.5, RP11-74M13.4, GLB1L, SFI1, WHAMM,
AKAP5, ZNF283, MSANTD1, HSD17B2, RP11-551L14.4, ZNF345, CHRNA7, IGHVII-20-3, CTD-2651B20.5, ZNF829, RP11-687F6.4, DAPK2, ZNF793, FAM161A, GPR82, C5AR2, MTCO1P25, RP11-15G8.1, ZNF660, LINC02210, L1TD1, SUN3, NAP1L6P, CYB5R5, OR7E155P,
HAP1, LRMDA, GTF2IP7, PABIR3, GALR1, AC005154.7, ZNF506, UNC13C, RP11-208P4.1, RASGRP3, GSG1, PAPOLG, RP11-2I17.1, RP11-365F18.3, CIBAR1P2, CATSPER2, ZNF665, AC156455.2, FCAR, DNAH9, ATCAY, MROH8, ZNF549, LINC01347, MTO1,
DUSP28, AGMO, ONECUT3, LCTL, CHST6, RUNX3, LYRM7, ZKSCAN3, CYP3A5, DPY19L2P2, WDR31, RP11-586D19.1, ST8SIA5, SNX29P2, EFCAB11, PPP5D1P, SMIM31, ZNF596, RP11-680E19.1, FAM221B, USP17L8, AL354828.2, FAM153B, CEP19, PSORS1C1,
CHST12, SLC4A5, CCNB3P1, CHST5, FUT1, CCDC125, USP17L2, ZNF774, CTD-2521M24.4, NPAP1P3, DUX4L32, EYS, TMEM132B, RP11-460G11.2, OLA1P3, SLC13A3, PCDHGA6, BSND, RP5-1000K24.2, RP11-339B9.1, RP11-58E21.1, CTBP2P4, CTD-2006C1.13, ART4, OR7E111P,
CCR4, RILPL2, OPRD1, FAM90A2P, AC110926.4, RPL7P12, KLRD1, ATP6AP1L, MED9, SLC36A2, VSX1, AADACL3, MPLKIP, CCDC27, PLCXD1, TMEM72, SLC7A14, ZIK1P1, LYRM4, PKNOX1, KIF6, PLA2G4C, YIPF4, EIF4E1B, UNC80,
NOS1, OR51E2, DLEU1, LRRC74A, RASEF, MAGI2, FGF13, KIR3DX1, KLHL30, PRELID3A, TOGARAM2, HMGB3P2, GTF2IRD2, RP4-701O16.5, RP11-61K20.1, NCBP3, ZFP37, LRP2BP, AC008072.1, LRRC2, AC017081.2, FCF1, IYD, OR5BJ1P, RP11-191H23.1

Transcription factor: ZBTB8B (zinc finger and BTB domain containing 8B)
